Organism: Drosophila melanogaster
Source: Gene Ontology annotations
Aspect: cellular component
Evidence codes: IBA biological aspect of ancestor; IC inferred by curator; IDA direct assay; IEA electronic annotation; IMP mutant phenotype; IPI physical interaction; ISS sequence or structural similarity; NAS non-traceable author statement

Genes annotated directly (22):
- COX4 (Cytochrome c oxidase subunit 4): part of, NAS PMID:18315839; IDA PMID:34386730; IDA PMID:35699132; NAS PMID:35699132; 3 more
- COX4L (Cytochrome c oxidase subunit 4-like): part of, NAS PMID:35699132; IEA; ISS; IBA
- COX5A (Cytochrome c oxidase subunit 5A): part of, NAS PMID:18315839; IDA PMID:35699132; NAS PMID:35699132; IEA; 2 more
- COX5B (Cytochrome c oxidase subunit 5B): part of, NAS PMID:18315839; IDA PMID:35699132; NAS PMID:35699132; IEA; 2 more
- COX5BL (Cytochrome c oxidase subunit 5B-like): part of, NAS PMID:15693940; NAS PMID:35699132; IEA; IBA
- COX6AL (Cytochrome c oxidase subunit 6A-like): part of, NAS PMID:35699132; IBA
- COX6AL2 (Cytochrome c oxidase subunit 6A-like 2): part of, NAS PMID:35699132; IBA
- COX6B (Cytochrome c oxidase subunit 6B): part of, NAS PMID:18315839; IDA PMID:35699132; NAS PMID:35699132; IEA; 1 more
- COX6CL (Cytochrome c oxidase subunit 6C-like): part of, NAS PMID:35699132; ISS
- COX7A (Cytochrome c oxidase subunit 7A): part of, NAS PMID:18315839; IDA PMID:35699132; NAS PMID:35699132; IEA
- COX7AL (Cytochrome c oxidase subunit 7A-like): part of, NAS PMID:35699132; IEA; ISS
- COX7AL2 (Cytochrome c oxidase subunit 7A-like 2): part of, IDA PMID:35699132; NAS PMID:35699132; IEA
- COX7B (Cytochrome c oxidase subunit 7B): part of, IDA PMID:35699132; IPI with COX4 PMID:35699132; NAS PMID:35699132
- COX7C (Cytochrome c oxidase subunit 7C): part of, NAS PMID:18315839; IDA PMID:35699132; NAS PMID:35699132; IEA; 2 more
- COX7CL (Cytochrome c oxidase subunit 7C-like): part of, NAS PMID:35699132; IEA; ISS; IBA
- COX8 (Cytochrome c oxidase subunit 8): part of, IDA PMID:35699132; NAS PMID:35699132; IEA; IBA
- cype (cyclope): part of, NAS PMID:18315839; IDA PMID:35699132; NAS PMID:35699132
- levy (levy): part of, IC PMID:17435251; NAS PMID:18315839; IDA PMID:35699132; NAS PMID:35699132; 1 more
- mt:CoI (mitochondrial Cytochrome c oxidase subunit I): part of, IC PMID:24614072; IMP PMID:25501370; IDA PMID:35699132; NAS PMID:35699132; 2 more
- mt:CoII (mitochondrial Cytochrome c oxidase subunit II): part of, IDA PMID:35699132; NAS PMID:35699132; ISS; IBA
- mt:CoIII (mitochondrial Cytochrome c oxidase subunit III): part of, IDA PMID:35699132; NAS PMID:35699132; ISS
- ND-MLRQ (NADH dehydrogenase (ubiquinone) MLRQ subunit): part of, IDA PMID:35699132; NAS PMID:35699132; ISS

GO term: respiratory chain complex IV
A part of the respiratory chain, containing the 13 polypeptide subunits of cytochrome c oxidase, including cytochrome a and cytochrome a3. Catalyzes the oxidation of reduced cytochrome c by dioxygen (O2).
Identifier: GO:0045277
Synonyms: cytochrome c oxidase complex
Parent terms: is a cytochrome complex; is a respiratory chain complex; is a transmembrane transporter complex; is a oxidoreductase complex
